Curated Gene Ontology annotations of one organism
Evidence codes: EXP inferred from experiment; IDA direct assay; IMP mutant phenotype; IPI physical interaction; ISS sequence or structural similarity

fusion of virus membrane with host plasma membrane (biological process, GO:0019064)
- F (Fusion glycoprotein F0): involved in, IDA PMID:23027974; involved in, IMP PMID:22859308

symbiont-mediated perturbation of host autophagy (biological process, GO:0075071)
- P/V/C (Protein C): involved in, EXP PMID:22174682

virion attachment to host cell (biological process, GO:0019062)
- H (Hemagglutinin glycoprotein): involved in, IDA PMID:23202587

GTPase activity (molecular function, GO:0003924)
- L (RNA-directed RNA polymerase L): enables, ISS

protein binding (molecular function, GO:0005515)
- P/V (Non-structural protein V): enables, IPI with UniProtKB:P52630 PMID:18579593; enables, IPI with UniProtKB:Q04206 PMID:21270162; enables, IPI with UniProtKB:Q9BYX4 PMID:23328395
- H: enables, IPI with UniProtKB:Q13291 PMID:22048310; enables, IPI with UniProtKB:Q96NY8 PMID:22048310; enables, IPI with UniProtKB:Q96NY8 PMID:23202587
- N (Nucleoprotein): enables, IPI with UniProtKB:P62937 PMID:20147391; enables, IPI with UniProtKB:P23284 PMID:20147391

host cell cytoplasm (cellular component, GO:0030430)
- N: located in, EXP PMID:20147391

host cell cytoplasmic vesicle (cellular component, GO:0044161)
- P/V/C: located in, EXP PMID:31748390

host cell nucleus (cellular component, GO:0042025)
- P/V/C: located in, EXP PMID:31748390
- N: located in, ISS

host cell plasma membrane (cellular component, GO:0020002)
- M (Matrix protein): located in, EXP PMID:35857835

Organism: Measles virus strain Ichinose-B95a
